GO term: DRM complex
Species: Arabidopsis thaliana
Database: Gene Ontology annotations
Description: A transcriptional repressor complex that contains the lin-9, lin-35, lin-37, lin-52, lin-53, lin-5is involved in 4-, dpl-1 and efl-1 proteins, and is involved in cell fate specification.
Identifier: GO:0070176
Synonyms: DP/Rb/MuvB
Parent terms: is a RNA polymerase II transcription repressor complex
Aspect: cellular component
Evidence codes: IBA biological aspect of ancestor; IDA direct assay; IEA electronic annotation

Genes annotated directly (15):
- ALY1 (protein ALWAYS EARLY 1): part of, IDA PMID:32661276
- ALY2 (ALWAYS EARLY 2): part of, IDA PMID:32661276
- ALY3 (DNA binding protein): part of, IDA PMID:32661276
- AT1G04930 (hydroxyproline-rich glycoprotein family protein): part of, IDA PMID:32661276; IBA
- AT2G32840 (proline-rich family protein): part of, IDA PMID:32661276
- AT2G40630 (Uncharacterized conserved protein (UCP030365)): part of, IDA PMID:32661276
- AT2G45250 (integral membrane hemolysin-III-like protein): part of, IDA PMID:32661276; IBA
- ATE2F2 (winged-helix DNA-binding transcription factor family protein): part of, IDA PMID:32661276
- DPA (Transcription factor DP): part of, IDA PMID:32661276; IEA
- DPB (Transcription factor DP): part of, IDA PMID:32661276; IEA
- E2F1 (E2F transcription factor 1): part of, IDA PMID:32661276
- MSI1 (Transducin/WD40 repeat-like superfamily protein): part of, IDA PMID:32661276
- MYB3R-3 (myb domain protein 3r-3): part of, IDA PMID:32661276
- PC-MYB1 (Homeodomain-like protein): part of, IDA PMID:32661276
- RBR1 (retinoblastoma-related 1): part of, IDA PMID:32661276
